Disease: erythema nodosum
Species: Drosophila melanogaster
Database: Alliance of Genome Resources disease annotations
Description: A panniculitis that is characterized by sudden onset of painful, erythematous, subcutaneous nodules mainly localized to the pretibial areas. Lesions are usually bilateral and symmetrical, ranging from 1 to 5 cm in diameter.
Identifier: DOID:0080750
Parent terms: is a panniculitis; is a Drug Eruptions; is a Erythema
Evidence codes: IEA electronic annotation

Associated genes (1):
- Hr96 (Hormone receptor-like in 96): implicated via orthology, IEA based on VDR (Hsa)
